Human alphaherpesvirus 1 strain HZT: curated Gene Ontology annotations
Source: UniProt-GOA
Evidence codes: ISS sequence or structural similarity

host cell Golgi apparatus (cellular component, GO:0044177)
- gD (Envelope glycoprotein D): located in, ISS

virion membrane (cellular component, GO:0055036)
- gD: located in, ISS
